GO term: intracellularly cGMP-activated cation channel activity
Species: Gallus gallus
Database: Gene Ontology annotations
Description: Enables the transmembrane transfer of a cation by a channel that opens when intracellular cGMP has been bound by the channel complex or one of its constituent parts.
Identifier: GO:0005223
Synonyms: intracellular cGMP activated cation channel activity; intracellular cGMP-activated cation channel activity
Parent terms: is a intracellularly cyclic nucleotide-activated monoatomic cation channel activity
Aspect: molecular function
Evidence codes: IBA biological aspect of ancestor; IEA electronic annotation

Genes annotated directly (3):
- CNGA1 (cyclic nucleotide gated channel subunit alpha 1): enables, IBA; IEA
- A0A8V0Y8D1: enables, IBA; IEA
- AQP1 (aquaporin 1): enables, IEA

Genes annotated directly: enables, IBA (4):
A0A8V0ZJZ3, CNGA2, CNGA3, CNGA4
